# HP_GRANULAR_MACULAR_APPEARANCE

Organism: Homo sapiens
Source: MSigDB 2026.2.Hs, Human Phenotype Ontology

Granular macular appearance. Mottled (spotted or blotched with different shades) pigmentary abnormality of the macula. [https://orcid.org/0000-0002-0736-9199]

Members (14):
- SPATA7 (spermatogenesis associated 7)
- CHM (CHM Rab escort protein)
- KCNJ13 (potassium inwardly rectifying channel subfamily J member 13)
- PROM1 (prominin 1)
- CFH (complement factor H)
- EFEMP1 (EGF-like fibulin extracellular matrix protein 1)
- ALMS1 (ALMS1 centrosome and basal body associated protein)
- LRAT (lecithin retinol acyltransferase)
- CFI (complement factor I)
- LCA5 (lebercilin LCA5)
- CABP4 (calcium binding protein 4)
- OTX2 (orthodenticle homeobox 2)
- PRPH2 (peripherin 2)
- RPE65 (retinoid isomerohydrolase RPE65)

Exact source: HP:0007793
